negative regulation of amide metabolic process
Homo sapiens, Harmonizome dataset GO Biological Process Annotations 2025

Link: http://amigo.geneontology.org/amigo/term/GO:0034249
Set type: biological process
Association: gene-biological process associations from curated gene annotations
Measurement: association by literature curation

Genes (22):
ABCA7 APOE BIN1 CHRFAM7A CLU GGA3 HAP1 IGF1 NTRK2 ORMDL1 ORMDL2 ORMDL3 PDZD2 PGK1 PRNP ROCK1 RTN1 RTN2 RTN3 RTN4 SORL1 SPHK1
